Organism: Bos taurus
Source: Gene Ontology annotations
Aspect: biological process
Evidence codes: IEA electronic annotation

Genes annotated directly (1):
- TMEM87A (transmembrane protein 87A): involved in, IEA

GO term: detection of mechanical stimulus involved in sensory perception of touch
The series of events involved in the perception of touch in which a mechanical stimulus is received and converted into a molecular signal.
Identifier: GO:0050976
Synonyms: perception of touch, detection of mechanical stimulus; perception of touch, sensory detection of mechanical stimulus; perception of touch, sensory transduction of mechanical stimulus; sensory detection of mechanical stimulus during perception of touch; sensory transduction of mechanical stimulus during perception of touch; tactition, sensory detection of mechanical stimulus
Parent terms: is a detection of mechanical stimulus involved in sensory perception; part of sensory perception of touch
